# positive regulation of osteoblast proliferation

Organism: Homo sapiens
Source: miEAA, miRPathDB GO Biological process mature

microRNAs (1):
hsa-miR-630
